Organism: Sus scrofa
Source: Gene Ontology annotations
Aspect: cellular component
Evidence codes: IEA electronic annotation

Genes annotated directly (1):
- KIF5C (kinesin family member 5C): located in, IEA

Further genes annotated to more specific terms (117):
- AAK1 (AP2 associated kinase 1)
- ABITRAM (actin binding transcription modulator)
- ACTB (actin beta)
- ACTG1 (actin gamma 1)
- ANG (angiogenin)
- AP1S1 (adaptor related protein complex 1 subunit sigma 1)
- AP3D1 (adaptor related protein complex 3 subunit delta 1)
- APP (amyloid beta precursor protein)
- CALB2 (calbindin 2)
- CBARP (CACN subunit beta associated regulatory protein)
- CD2AP (CD2 associated protein)
- CDK5R1 (cyclin dependent kinase 5 regulatory subunit 1)
- CDK5R2 (cyclin dependent kinase 5 regulatory subunit 2)
- CFL1 (cofilin 1)
- CIB1 (calcium and integrin binding 1)
- CIB3 (calcium and integrin binding family member 3)
- CIB4 (calcium and integrin binding family member 4)
- CNR1 (cannabinoid receptor 1)
- CPLX1 (complexin 1)
- CPLX2 (complexin 2)
- CPLX3 (complexin 3)
- CPLX4 (complexin 4)
- CRTAC1 (cartilage acidic protein 1)
- DBN1 (drebrin 1)
- DPYSL3 (dihydropyrimidinase like 3)
- DSCAM (DS cell adhesion molecule)
- DVL1 (dishevelled segment polarity protein 1)
- ELAVL4 (ELAV like RNA binding protein 4)
- EPS8 (EGFR pathway substrate 8, signaling adaptor)
- EXOC3 (exocyst complex component 3)
- EXOC7 (exocyst complex component 7)
- EXOC8 (exocyst complex component 8)
- FKBP15 (FKBP prolyl isomerase family member 15)
- FLRT3 (fibronectin leucine rich transmembrane protein 3)
- FMR1 (Fragile X messenger ribonucleoprotein 1)
- FRMD7 (FERM domain containing 7)
- GAD1 (glutamate decarboxylase 1)
- GAP43 (growth associated protein 43)
- GPM6A (glycoprotein M6A)
- IGF2BP1 (insulin like growth factor 2 mRNA binding protein 1)
- INPP5J (inositol polyphosphate-5-phosphatase J)
- ITSN1 (intersectin 1)
- KCNA1 (potassium voltage-gated channel subfamily A member 1)
- KCNA6 (potassium voltage-gated channel subfamily A member 6)
- KCNC1 (potassium voltage-gated channel subfamily C member 1)
- KCNC2 (potassium voltage-gated channel subfamily C member 2)
- KCNC3 (potassium voltage-gated channel subfamily C member 3)
- KCNC4 (potassium voltage-gated channel subfamily C member 4)
- KIF21A (kinesin family member 21A)
- KIF21B (kinesin family member 21B)
- L1CAM (L1 cell adhesion molecule)
- LAMP5 (lysosomal associated membrane protein family member 5)
- LRIG2 (leucine rich repeats and immunoglobulin like domains 2)
- LRRK2 (leucine rich repeat kinase 2)
- LRRTM1 (leucine rich repeat transmembrane neuronal 1)
- MAP3K12 (mitogen-activated protein kinase kinase kinase 12)
- MAPK8IP3 (mitogen-activated protein kinase 8 interacting protein 3)
- MICAL1 (microtubule associated monooxygenase, calponin and LIM domain containing 1)
- MYO9A (myosin IXA)
- NAPA (NSF attachment protein alpha)
- NAPB (NSF attachment protein beta)
- NDRG2 (NDRG family member 2)
- NGFR (nerve growth factor receptor)
- NPFF (neuropeptide FF-amide peptide precursor)
- NRSN1 (neurensin 1)
- NTRK2 (neurotrophic receptor tyrosine kinase 2)
- NTS (neurotensin)
- OPHN1 (oligophrenin 1)
- OTX2 (orthodenticle homeobox 2)
- PALLD (palladin, cytoskeletal associated protein)
- PCDHGB1
- PRKCG (protein kinase C gamma)
- PRRT2 (proline rich transmembrane protein 2)
- PRSS12 (serine protease 12)
- PSEN1 (presenilin 1)
- PTPRF (protein tyrosine phosphatase receptor type F)
- RAB3A (RAB3A, member RAS oncogene family)
- RAB5A (RAB5A, member RAS oncogene family)
- RAC3 (Rac family small GTPase 3)
- RASGRF1 (Ras protein specific guanine nucleotide releasing factor 1)
- ROR1 (receptor tyrosine kinase like orphan receptor 1)
- RTN4R (reticulon 4 receptor)
- SCGN (secretagogin, EF-hand calcium binding protein)
- SCN11A (sodium voltage-gated channel alpha subunit 11)
- SETX (senataxin)
- SHTN1 (shootin 1)
- SIRT2 (sirtuin 2)
- SLC18A1 (solute carrier family 18 member A1)
- SLC18A2 (solute carrier family 18 member A2)
- SLC18A3 (solute carrier family 18 member A3)
- SLC1A1 (solute carrier family 1 member 1)
- SLC32A1 (solute carrier family 32 member 1)
- SLC4A10 (solute carrier family 4 member 10)
- SLC6A3 (solute carrier family 6 member 3)
- SLC8A3 (solute carrier family 8 member A3)
- SLC9A6 (solute carrier family 9 member A6)
- SNCA (synuclein alpha)
- SNCG (synuclein gamma)
- STMN2 (stathmin 2)
- SYAP1 (synapse associated protein 1)
- SYP (synaptophysin)
- TANC1 (tetratricopeptide repeat, ankyrin repeat and coiled-coil containing 1)
- TAOK2 (TAO kinase 2)
- TENM2 (teneurin transmembrane protein 2)
- TNN (tenascin N)
- TPBG (trophoblast glycoprotein)
- TSPOAP1 (TSPO associated protein 1)
- TUBB3 (tubulin beta 3 class III)
- TWF2 (twinfilin actin binding protein 2)
- UNC13A (unc-13 homolog A)
- UNC13C (unc-13 homolog C)
- USP9X (ubiquitin specific peptidase 9 X-linked)
- WDR47 (WD repeat domain 47)
- WHRN (whirlin)
- ZFYVE27 (zinc finger FYVE-type containing 27)
- ZNF804A (zinc finger protein 804A)
- ZPR1 (ZPR1 zinc finger)

GO term: distal axon
That part of an axon close to and including the growth cone or the axon terminus.
Identifier: GO:0150034
Synonyms: distal part of axon; distal part of the axon
Parent terms: is a cellular anatomical structure; part of axon
Child terms with annotated genes: growth cone (69); axon terminus (51)
